microRNA set: Chchd10
Species: Mus musculus
Database: miEAA, miRTarBase mature

microRNAs (1):
mmu-miR-362-5p
